positive regulation of establishment of cell polarity regulating cell shape (GO:2000784)
Mus musculus, miEAA, GO Annotations indirect mature

microRNAs (1):
- mmu-miR-541-5p
